Organism: Homo sapiens
Source: Enrichr library Jensen DISEASES
Set type: genes associated with a disease
Resource: http://diseases.jensenlab.org/

Genes (19):
- TAS2R50 (taste 2 receptor member 50)
- TIRAP (TIR domain containing adaptor protein)
- MAPT (microtubule associated protein tau)
- SLC12A2 (solute carrier family 12 member 2)
- CD40LG (CD40 ligand)
- TLR6 (toll like receptor 6)
- IGSF6 (immunoglobulin superfamily member 6)
- FAS-AS1 (FAS antisense RNA 1)
- HSPD1 (heat shock protein family D (Hsp60) member 1)
- CRP (C-reactive protein)
- TAS2R46 (taste 2 receptor member 46)
- SUGP2 (SURP and G-patch domain containing 2)
- TAS2R42 (taste 2 receptor member 42)
- CD79A (CD79a molecule)
- PID1 (phosphotyrosine interaction domain containing 1)
- TAS2R13 (taste 2 receptor member 13)
- NAT9 (N-acetyltransferase 9)
- AMDHD1 (amidohydrolase domain containing 1)
- TAS2R14 (taste 2 receptor member 14)

Set: Pelvic inflammatory disease
